Organism: Homo sapiens
Source: Harmonizome dataset GO Biological Process Annotations
Set type: biological process
Association: gene-biological process associations from curated gene annotations
Measurement: association by literature curation

Genes (3):
IFNG IL1B TNF

Gene list: positive regulation of vitamin d biosynthetic process
Any process that increases the rate, frequency or extent of a vitamin D biosynthetic process. Vitamin D biosynthesis is the chemical reactions and pathways resulting in the formation of vitamin D, any of a group of related, fat-soluble compounds that are derived from delta-5,7 steroids and play a central role in calcium metabolism. Specific forms of vitamin D include calciferol (ergocalciferol; vitamin D2) and cholecalciferol (calciol; vitamin D3). (Gene Ontology, GO_0060557)
Link: http://amigo.geneontology.org/amigo/term/GO:0060557
